# peptide pheromone maturation

Organism: Gallus gallus
Source: Gene Ontology annotations
Aspect: biological process
Evidence codes: IBA biological aspect of ancestor

The generation of a mature, active peptide pheromone via processes unique to its processing and modification. An example of this process is found in Saccharomyces cerevisiae.

Genes annotated directly (1):
- FNTA (farnesyltransferase, CAAX box, alpha): involved in, IBA

Identifier: GO:0007323
Synonyms: pheromone processing
Parent terms: is a protein maturation
